Organism: Homo sapiens
Source: Enrichr library Rare Diseases AutoRIF Gene Lists
Set type: genes associated with a disease
Resource: https://amp.pharm.mssm.edu/geneshot/

Genes (113):
- ACE (angiotensin I converting enzyme)
- AFM (afamin)
- AHR (aryl hydrocarbon receptor)
- ALB (albumin)
- AMBP (alpha-1-microglobulin/bikunin precursor)
- APOL1 (apolipoprotein L1)
- ATIC (5-aminoimidazole-4-carboxamide ribonucleotide formyltransferase/IMP cyclohydrolase)
- AZGP1 (alpha-2-glycoprotein 1, zinc-binding)
- B2M (beta-2-microglobulin)
- BAX (BCL2 associated X, apoptosis regulator)
- BMP2 (bone morphogenetic protein 2)
- C2 (complement C2)
- C3 (complement C3)
- C7 (complement C7)
- CA2 (carbonic anhydrase 2)
- CASP3 (caspase 3)
- CAST (calpastatin)
- CD34 (CD34 molecule)
- CD4 (CD4 molecule)
- CDKN2A (cyclin dependent kinase inhibitor 2A)
- CEACAM5 (CEA cell adhesion molecule 5)
- CELA1 (chymotrypsin like elastase 1)
- CGN (cingulin)
- CIC (capicua transcriptional repressor)
- CIT (citron rho-interacting serine/threonine kinase)
- CLCA2 (chloride channel accessory 2)
- CRP (C-reactive protein)
- CTNS (cystinosin, lysosomal cystine transporter)
- CYP1A1 (cytochrome P450 family 1 subfamily A member 1)
- CYP1A2 (cytochrome P450 family 1 subfamily A member 2)
- CYP1B1 (cytochrome P450 family 1 subfamily B member 1)
- CYP2C9 (cytochrome P450 family 2 subfamily C member 9)
- CYP2D6 (cytochrome P450 family 2 subfamily D member 6 (gene/pseudogene))
- CYP3A4 (cytochrome P450 family 3 subfamily A member 4)
- CYP3A5 (cytochrome P450 family 3 subfamily A member 5)
- DBP (D-box binding PAR bZIP transcription factor)
- DTNB (dystrobrevin beta)
- EGFR (epidermal growth factor receptor)
- ENDOU (endonuclease, poly(U) specific)
- ENSA (endosulfine alpha)
- EPO (erythropoietin)
- ERBB2 (erb-b2 receptor tyrosine kinase 2)
- F2 (coagulation factor II, thrombin)
- FAN1 (FANCD2 and FANCI associated nuclease 1)
- FAS (Fas cell surface death receptor)
- FGFR3 (fibroblast growth factor receptor 3)
- FUS (FUS DNA/RNA binding protein)
- GABRE (gamma-aminobutyric acid type A receptor subunit epsilon)
- GLA (galactosidase alpha)
- GPX1 (glutathione peroxidase 1)
- GSTA1 (glutathione S-transferase alpha 1)
- GSTM1 (glutathione S-transferase mu 1)
- GSTP1 (glutathione S-transferase pi 1)
- GSTT1 (glutathione S-transferase theta 1)
- HBA1 (hemoglobin subunit alpha 1)
- HDAC11 (histone deacetylase 11)
- HIF1A (hypoxia inducible factor 1 subunit alpha)
- HRAS (HRas proto-oncogene, GTPase)
- HRC (histidine rich calcium binding protein)
- HSPG2 (heparan sulfate proteoglycan 2)
- IL17RA (interleukin 17 receptor A)
- IL33 (interleukin 33)
- KCNK5 (potassium two pore domain channel subfamily K member 5)
- KIN (Kin17 DNA and RNA binding protein)
- KIT (KIT proto-oncogene, receptor tyrosine kinase)
- KRAS (KRas proto-oncogene, GTPase)
- LCAT (lecithin-cholesterol acyltransferase)
- LGALS13 (galectin 13)
- LONP1 (lon peptidase 1, mitochondrial)
- MAFB (MAF bZIP transcription factor B)
- MDM2 (MDM2 proto-oncogene)
- MSH2 (mutS homolog 2)
- MSN (moesin)
- MVD (mevalonate diphosphate decarboxylase)
- MYB (MYB proto-oncogene, transcription factor)
- MYC (MYC proto-oncogene, bHLH transcription factor)
- NAGA (alpha-N-acetylgalactosaminidase)
- NAT1 (N-acetyltransferase 1)
- NAT2 (N-acetyltransferase 2)
- NPPB (natriuretic peptide B)
- NQO1 (NAD(P)H quinone dehydrogenase 1)
- NRL (neural retina leucine zipper)
- OAT (ornithine aminotransferase)
- OGG1 (8-oxoguanine DNA glycosylase)
- OSM (oncostatin M)
- PAH (phenylalanine hydroxylase)
- PGF (placental growth factor)
- PIP (prolactin induced protein)
- PKHD1 (PKHD1 ciliary IPT domain containing fibrocystin/polyductin)
- POR (cytochrome p450 oxidoreductase)
- POT1 (protection of telomeres 1)
- PTH (parathyroid hormone)
- RB1 (RB transcriptional corepressor 1)
- RBP4 (retinol binding protein 4)
- REN (renin)
- SEC61G (SEC61 translocon subunit gamma)
- SIRT3 (sirtuin 3)
- SMS (spermine synthase)
- SRC (SRC proto-oncogene, non-receptor tyrosine kinase)
- SRI (sorcin)
- STS (steroid sulfatase)
- SULT1A1 (sulfotransferase family 1A member 1)
- SULT1A2 (sulfotransferase family 1A member 2)
- TAS2R43 (taste 2 receptor member 43)
- TF (transferrin)
- TGFB1 (transforming growth factor beta 1)
- TP53 (tumor protein p53)
- TRIO (trio Rho guanine nucleotide exchange factor)
- UMOD (uromodulin)
- UST (uronyl 2-sulfotransferase)
- VHL (von Hippel-Lindau tumor suppressor)
- VIT (vitrin)
- ZAN (zonadhesin)

Gene set: Balkan endemic nephropathy
